Organism: Homo sapiens
Source: RegNetwork

Targets (3):
BIRC2, ELF4, SKP1

Regulator: FBXO7 (F-box protein 7)
